# Abnormal pupillary function (HP:0007686)

Organism: Homo sapiens
Source: Enrichr library Human Phenotype Ontology
Set type: genes associated with a phenotype
Resource: http://www.human-phenotype-ontology.org/

Genes (9):
ACTA2, DDC, MPZ, NME1, ORAI1, PHYH, SH3TC2, SIX6, STIM1
